# hair epidermal placode

Organism: Mus musculus
Source: Alliance of Genome Resources curated wild-type expression
Aspect: anatomical structure

Genes expressed here (69):
- Wnt10b (WNT family member 10B): (TS22, RNA in situ) PMID:38770834
- Ascl4 (achaete-scute family bHLH transcription factor 4): (TS22, RNA in situ) PMID:38770834; (TS22, RNA in situ) PMID:37318953
- Bnc2 (basonuclin zinc finger protein 2): (TS22, knock-in reporter) PMID:26923665
- Sox21 (SRY (sex determining region Y)-box 21): (TS22, immunohistochemistry) PMID:26256211
- Adamts17 (ADAM metallopeptidase with thrombospondin type 1 motif 17): (TS24, RNA in situ) PMID:41034152
- Ccn2 (cellular communication network factor 2): (TS22, RNA in situ) PMID:17164417
- Pygo2 (pygopus 2): (TS23, RNA in situ) PMID:15234002; (TS24, RNA in situ) PMID:15234002
- Prdm1 (PR domain containing 1, with ZNF domain): (TS24, immunohistochemistry) PMID:23948231
- Fzd2 (frizzled class receptor 2): (TS26, RNA in situ) PMID:15245425; (TS24, RNA in situ) PMID:15245425; 2 more
- Nrp1 (neuropilin 1): (TS25, immunohistochemistry) PMID:22051878
- Rhou (ras homolog family member U): (TS24, immunohistochemistry) PMID:31556874
- Foxi3 (forkhead box I3): (TS24, immunohistochemistry) PMID:34432485; (TS26, RNA in situ) PMID:23441037; 3 more
- Nrp2 (neuropilin 2): (TS25, immunohistochemistry) PMID:22051878
- Lgr6 (leucine-rich repeat-containing G protein-coupled receptor 6): (TS24, RNA in situ) PMID:20223988; (TS22, knock-in reporter) PMID:20223988; 3 more
- Fzd10 (frizzled class receptor 10): (TS26, RNA in situ) PMID:15245425; (TS22, RNA in situ) PMID:15245425
- Pthlh (parathyroid hormone-like peptide): (TS22, RNA in situ) PMID:37318953
- Hoxc8 (homeobox C8): (TS26, RNA in situ) PMID:7779685
- Sostdc1 (sclerostin domain containing 1): (TS22, knock-in reporter) PMID:23994639; (TS22, RNA in situ) PMID:22509524; 1 more
- Kif18b (kinesin family member 18B): (TS24, immunohistochemistry) PMID:34432485
- Cyfip2 (cytoplasmic FMR1 interacting protein 2): (TS22, knock-in reporter) PMID:37318953; (TS26, knock-in reporter) PMID:37318953; 3 more
- Ptch2 (patched 2): (TS23, RNA in situ) PMID:34353359
- Ifi202b (interferon activated gene 202B): (TS24, RNA in situ) PMID:20513444
- Snai2 (snail family zinc finger 2): (TS22, immunohistochemistry) PMID:20147965
- Ptch1 (patched 1): (TS23, RNA in situ) PMID:34353359
- Dusp6 (dual specificity phosphatase 6): (TS24, RNA in situ) PMID:20513444
- Fzd6 (frizzled class receptor 6): (TS26, RNA in situ) PMID:15245425
- Fgf13 (fibroblast growth factor 13): (TS22, RNA in situ) PMID:23603273
- Cdh1 (cadherin 1): (TS23, immunohistochemistry) PMID:9226036; (TS22, immunohistochemistry) PMID:26256211; 3 more
- Lef1 (lymphoid enhancer binding factor 1): (TS23, RNA in situ) PMID:23029304; (TS24, immunohistochemistry) PMID:23652796; 2 more
- Hoxd9 (homeobox D9): (TS26, RNA in situ) PMID:7779685
- Shh (sonic hedgehog signaling molecule): (TS23, RNA in situ) PMID:34353359; (TS23, RNA in situ) PMID:10431242; 4 more
- Trp63 (transformation related protein 63): (TS23, immunohistochemistry) PMID:23219093
- Dkk4 (dickkopf WNT signaling pathway inhibitor 4): (TS22, RNA in situ) PMID:28700594; (TS22, RNA in situ) PMID:38770834; 1 more
- Krt5 (keratin 5): (TS24, immunohistochemistry) PMID:31556874
- Ncam1 (neural cell adhesion molecule 1): (TS27, immunohistochemistry) PMID:9226036; (TS27, immunohistochemistry) PMID:9815282; 7 more
- Sdc1 (syndecan 1): (TS26, immunohistochemistry) PMID:19427408; (TS26, immunohistochemistry) PMID:9226036; 1 more
- Wif1 (Wnt inhibitory factor 1): (TS22, RNA in situ) PMID:37318953
- Arl3 (ADP-ribosylation factor-like 3): (TS24, immunohistochemistry) PMID:30952667; (TS23, immunohistochemistry) PMID:30952667
- Edar (ectodysplasin-A receptor): (TS26, immunohistochemistry) PMID:19427408; (TS22, RNA in situ) PMID:17164417
- Hr (Hr, lysine demethylase and nuclear receptor corepressor): (TS26, RNA in situ) PMID:10536052
- Fzd1 (frizzled class receptor 1): (TS26, RNA in situ) PMID:15245425; (TS22, RNA in situ) PMID:15245425
- Tsku (tsukushi, small leucine rich proteoglycan): (TS22, knock-in reporter) PMID:22995554
- Krt14 (keratin 14): (TS22, immunohistochemistry) PMID:11731231
- Sp5 (trans-acting transcription factor 5): (TS22, RNA in situ) PMID:37318953
- Fgf20 (fibroblast growth factor 20): (TS22, knock-in reporter) PMID:37318953
- Gjb6 (gap junction protein, beta 6): (TS23, immunohistochemistry) PMID:23219093
- Krt8 (keratin 8): (TS22, immunohistochemistry) PMID:7544943
- Kremen2 (kringle containing transmembrane protein 2): (TS22, immunohistochemistry) PMID:26256211
- Cdh3 (cadherin 3): (TS22, immunohistochemistry) PMID:26256211; (TS22, immunohistochemistry) PMID:9226036; 5 more
- Pdzd2 (PDZ domain containing 2): (TS22, RNA in situ) PMID:37318953; (TS22, RT-PCR) PMID:37318953
- Ctnnb1 (catenin beta 1): (TS22, immunohistochemistry) PMID:11731231
- Sox9 (SRY (sex determining region Y)-box 9): (TS24, immunohistochemistry) PMID:34432485
- Madcam1 (mucosal vascular addressin cell adhesion molecule 1): (TS22, immunohistochemistry) PMID:37318953
- Alcam (activated leukocyte cell adhesion molecule): (TS22, RNA in situ) PMID:37318953
- Ifitm3 (interferon induced transmembrane protein 3): (TS22, immunohistochemistry) PMID:26256211
- Wls (wntless WNT ligand secretion mediator): (TS22, immunohistochemistry) PMID:23029304; (TS23, immunohistochemistry) PMID:23029304
- Fn1 (fibronectin 1): (TS27, immunohistochemistry) PMID:9226036; (TS25, immunohistochemistry) PMID:9226036
- Tacstd2 (tumor-associated calcium signal transducer 2): (TS22, RNA in situ) PMID:15556938
- Nup210 (nucleoporin 210): (TS22, RNA in situ) PMID:37318953
- Stxbp6 (syntaxin binding protein 6 (amisyn)): (TS22, RNA in situ) PMID:37318953; (TS22, RT-PCR) PMID:37318953
- Myo10 (myosin X): (TS22, knock-in reporter) PMID:30679680
- Sox13 (SRY (sex determining region Y)-box 13): (TS22, knock-in reporter) PMID:30638933
- Tnfaip3 (tumor necrosis factor, alpha-induced protein 3): (TS22, RNA in situ) PMID:21566665
- Btg1 (BTG anti-proliferation factor 1): (TS22, RT-PCR) PMID:37318953; (TS22, RNA in situ) PMID:37318953
- Myc (Myc proto-oncogene, bHLH transcription factor): (TS22, immunohistochemistry) PMID:21621827
- Hoxd11 (homeobox D11): (TS26, RNA in situ) PMID:7779685
- Mki67 (antigen identified by monoclonal antibody Ki 67): (TS22, immunohistochemistry) PMID:11731231
- Krt17 (keratin 17): (TS23, RNA in situ) PMID:23123965
- Rspo3 (R-spondin 3): (TS22, RNA in situ) PMID:37982496

Identifier: EMAPA:36481
Parent terms: is a integumental system placode; part of hair follicle
